Organism: Homo sapiens
Source: Harmonizome dataset GeneRIF Biological Term Annotations
Set type: biological term
Association: gene-biological term associations from literature-supported statements describing functions of genes
Measurement: association by literature curation

Genes (41):
- ICAM2 (intercellular adhesion molecule 2)
- CAV1 (caveolin 1)
- OR1E3 (olfactory receptor family 1 subfamily E member 3 (gene/pseudogene))
- FBLN1 (fibulin 1)
- CD69 (CD69 molecule)
- CD46 (CD46 molecule)
- SIGMAR1 (sigma receptor chaperone 1)
- CIITA (class II major histocompatibility complex transactivator)
- KCNJ8 (potassium inwardly rectifying channel subfamily J member 8)
- MUC2 (mucin 2, oligomeric mucus/gel-forming)
- ODAM (odontogenic, ameloblast associated)
- CST5 (cystatin D)
- PRKAG3 (protein kinase AMP-activated non-catalytic subunit gamma 3)
- DLD (dihydrolipoamide dehydrogenase)
- IL1B (interleukin 1 beta)
- LMNB1 (lamin B1)
- GJA1 (gap junction protein alpha 1)
- NTS (neurotensin)
- CFTR (CF transmembrane conductance regulator)
- GPER1 (G protein-coupled estrogen receptor 1)
- HLA-DQA1 (major histocompatibility complex, class II, DQ alpha 1)
- CYP3A4 (cytochrome P450 family 3 subfamily A member 4)
- S100A7 (S100 calcium binding protein A7)
- FASLG (Fas ligand)
- LRRK2 (leucine rich repeat kinase 2)
- ACHE (acetylcholinesterase (Yt blood group))
- ABCC9 (ATP binding cassette subfamily C member 9)
- FKBP4 (FKBP prolyl isomerase 4)
- PIGR (polymeric immunoglobulin receptor)
- FCGRT (Fc gamma receptor and transporter)
- CFLAR (CASP8 and FADD like apoptosis regulator)
- OR1G1 (olfactory receptor family 1 subfamily G member 1)
- HTR3A (5-hydroxytryptamine receptor 3A)
- ITGB1 (integrin subunit beta 1)
- HLA-E (major histocompatibility complex, class I, E)
- HGF (hepatocyte growth factor)
- CD55 (CD55 molecule (Cromer blood group))
- EMD (emerin)
- ITGA2 (integrin subunit alpha 2)
- SLC18A2 (solute carrier family 18 member A2)
- ACTC1 (actin alpha cardiac muscle 1)

Gene list: pig
